GO term: rRNA (guanine) methyltransferase activity
Species: Xenopus tropicalis
Database: Gene Ontology annotations
Description: Catalysis of the reaction: S-adenosyl-L-methionine + rRNA = S-adenosyl-L-homocysteine + rRNA containing methylguanine.
Identifier: GO:0016435
Parent terms: is a rRNA methyltransferase activity
Aspect: molecular function
Evidence codes: IBA biological aspect of ancestor; IEA electronic annotation

Genes annotated directly (2):
- bud23 (BUD23, rRNA methyltransferase and ribosome maturation factor): enables, IEA; IBA
- ftsj3 (FtsJ RNA methyltransferase homolog 3): enables, IBA
